chronological lifespan: increased (ginsenoside Rg1)
Saccharomyces cerevisiae S288C, Saccharomyces Genome Database phenotype annotations

Parent terms: is a chronological lifespan: increased

Genes whose perturbation gives this phenotype (1):
- SSE1 (adenyl-nucleotide exchange factor SSE1): overexpression, classical genetics, overexpression further increases ginsenoside Rg1-enhanced cellular survival PMID:41453500
